Phenotype: paraquat response variant
Species: Caenorhabditis elegans
Database: WormBase phenotype annotations
Description: Animals exhibit variations in their response to paraquat compared to that observed in control animals.
Identifier: WBPhenotype:0000460
Parent terms: is a pesticide response variant; is a chemical response variant; is a organism oxidative stress response variant
Child terms with annotated genes: paraquat resistant (102); paraquat hypersensitive (79)

Genes whose perturbation gives this phenotype (4):
- C50H2.9: (allele) WBPaper00055106
- eif-2Bdelta (Translation initiation factor eIF2B subunit delta): (RNAi) WBPaper00032136
- fshr-1 (G-protein coupled receptors family 1 profile domain-containing protein): (allele) WBPaper00055106
- oxi-1 (Ubiquitin-protein ligase E3B): (allele) WBPaper00055106; (RNAi) WBPaper00041777

Further genes annotated to more specific terms (178):
aak-2, aakb-1, aakb-2, aass-1, aat-8, abtm-1, acdh-13, acs-5, acy-3, adsl-1, age-1, akt-1, akt-2, alg-1, alg-2, algn-2, ant-1.1, asm-3, asps-1, atfs-1, bar-1, bli-4, blmp-1, C42C1.3, C47E12.2,
cbp-1, clk-1, cox-6A, cox-6B, cox-6C, cpl-1, ctl-2, cup-4, cyc-2.1, cyp-14A2, cyp-33E2, daf-11, daf-16, daf-18, daf-2, dbd-5, dcr-1, dld-1, dpy-10, dpy-7, dpy-8, dpy-9, dve-1, egl-18, elt-6,
ent-1, epc-1, F13B6.1, F17A9.4, F21D5.5, F21D5.6, F28D1.13, F42A6.1, F56A4.3, F56D5.5, fmo-4, frh-1, frpr-18, gad-3, glct-6, gldi-9, glit-1, gpx-7, grl-19, gsr-1, gst-10, gsto-1, haps-1, hcf-1, hsf-1,
ints-6, inx-8, inx-9, K07H8.5, K07H8.8, K12H4.5, lbp-4, lbp-6, lbp-9, lec-10, linc-161, lir-1, mars-1, mev-1, mev-2, mfsd-8.3, mir-1833, mrpl-1, mrpl-12, mrpl-46, mrps-33, mrps-9, ndua-5, ndub-6, nduc-2,
nduf-2.2, nduf-9, ndus-8, nlg-1, nlp-7, nnt-1, nsun-5, nuo-3, nuo-4, ogdh-1, oxy-4, par-4, pat-4, pdi-2, pdtf-1, pha-4, phb-1, phb-2, pifk-1B, prdx-2, prdx-3, prx-11, prx-13, prx-5, pxmp-4,
qars-1, R10H10.7, R13H8.3, R13H8.5, R13H8.6, rad-8, ral-1, rgs-2, rhi-1, rpl-36, rps-23, rps-5, scc-1, sel-12, sgk-1, skn-1, skpo-3, sod-1, spe-26, spl-1, spr-1, spr-3, spr-4, T05A1.5, T07D3.10,
T07D3.11, T14B4.19, T28A8.6, T28D6.4, tes-1, tra-3, trx-2, tsr-2, ttr-5, tufm-1, ubh-1, ubh-3, W03G1.5, wdr-5.1, Y39A3CL.4, Y45F10D.7, Y47D3A.35, Y53G8AL.3, Y53G8AR.8, Y55H10A.2, Y57G11C.1147, Y69A2AR.19, Y71H2AM.1, Y71H2AM.20, Y73B3A.20,
Y82E9BR.14, Y82E9BR.22, yars-2
